# mmu-miR-146a-3p

Organism: Mus musculus
Source: DIANA-TarBase v9

Targets supported by HITS-CLIP (8):
- Tgfbr1 (transforming growth factor, beta receptor I)
- Kras (Kras proto-oncogene, GTPase)
- Sephs1 (selenophosphate synthetase 1)
- Slc25a13 (solute carrier family 25 (mitochondrial carrier, adenine nucleotide translocator), member 13)
- Zbtb7b (zinc finger and BTB domain containing 7B)
- Srp72 (signal recognition particle 72)
- Hectd1 (HECT domain E3 ubiquitin protein ligase 1)
- Ggnbp2 (gametogenetin binding protein 2)
